Organism: Canis lupus familiaris
Source: Gene Ontology annotations
Aspect: biological process
Evidence codes: IEA electronic annotation

Genes annotated directly (1):
- CDK9 (cyclin dependent kinase 9): involved in, IEA

Further genes annotated to more specific terms (23):
A0A8I3NQY1 A0A8I3S0P8 ACTR1A ACTR1B CEP120 CLMN DCTN1 DYNC1H1 HOOK3 LMNA LMNB1 LMNB2 NHERF1 PCM1 SUN1 SUN2 SYNE1 SYNE2 SYNE3 TACC1 TACC2 TACC3 TMEM201

GO term: nucleus localization
Any process in which the nucleus is transported to, and/or maintained in, a specific location within the cell.
Identifier: GO:0051647
Synonyms: cell nucleus localization; establishment and maintenance of nucleus localization; localization of nucleus; nucleus localisation
Parent terms: is a organelle localization
Child terms with annotated genes: nuclear migration (23)
